brain disease
Caenorhabditis elegans, Alliance of Genome Resources disease annotations

A central nervous system disease that is located in the brain.

Identifier: DOID:936
Synonyms: brain diseases; brain disorder; brain disorders; central nervous system intracranial disorders; encephalon disease; encephalon diseases
Parent terms: is a central nervous system disease
Child terms with annotated genes: Athabaskan brainstem dysgenesis syndrome (1); diabetic encephalopathy (7); neonatal severe encephalopathy with lactic acidosis and brain abnormalities (1); complex cortical dysplasia with other brain malformations (193); infantile cerebral and cerebellar atrophy with postnatal progressive microcephaly (1); amblyopia (1); brain compression (1); hepatic encephalopathy (25); cerebral degeneration (132); disease of mental health (1783); epilepsy (587); hypothalamic disease (83); cerebellar disease (204); brain edema (22); movement disease (655); prion disease (12); cerebrovascular disease (626); basal ganglia disease (430); Brain Injuries (65); Leukoencephalopathies (174); Brain Hypoxia (1); Metabolic Brain Diseases (280); Brain Neoplasms (300); Headache Disorders (20); Central Auditory Diseases (8); Chronic Brain Damage (8); intracranial hypertension (3); encephalitis (9)
Further genes annotated only to more specific terms: 2603
Evidence codes: IEA electronic annotation

Associated genes (181):
- acn-1: marker via orthology, IEA based on Ace (Rno)
- aco-1: marker via orthology, IEA based on Ireb2 (Rno)
- adm-2: marker via orthology, IEA based on Adam15 (Rno)
- adm-4: marker via orthology, IEA based on Adam17 (Rno)
- agt-1: implicated via orthology, IEA based on MGMT (Hsa)
- aha-1: marker via orthology, IEA based on Arnt (Rno)
- ahr-1: marker via orthology, IEA based on Ahr (Rno)
- akt-1: marker via orthology, IEA based on AKT1 (Hsa), Akt1 (Rno)
- akt-2: marker via orthology, IEA based on AKT1 (Hsa), Akt1 (Rno)
- apl-1: marker via orthology, IEA based on APP (Hsa)
- arx-2: marker via orthology, IEA based on Actr2 (Rno)
- asp-15: marker via orthology, IEA based on Ren (Rno)
- asp-17: marker via orthology, IEA based on Ren (Rno)
- asp-4: marker via orthology, IEA based on Ren (Rno)
- asp-7: marker via orthology, IEA based on Ren (Rno)
- atp-5 (ATP synthase subunit d, mitochondrial): implicated via orthology, IEA based on Atp5pd (Rno)
- bcat-1: marker via orthology, IEA based on Bcat1 (Rno)
- bec-1: marker via orthology, IEA based on Becn1 (Rno)
- bir-1: marker via orthology, IEA based on Birc5 (Rno)
- bir-2: marker via orthology, IEA based on Birc5 (Rno)
- byn-1: marker via orthology, IEA based on Bysl (Rno)
- C48E7.6: marker via orthology, IEA based on Cspg4 (Rno)
- C50F2.5: marker via orthology, IEA based on Ptprz1 (Rno)
- cash-1: marker via orthology, IEA based on Strn (Rno)
- cat-2: marker via orthology, IEA based on Th (Rno)
- cbp-1: marker via orthology, IEA based on Ep300 (Rno)
- ced-3: marker via orthology, IEA based on Casp3 (Rno), Casp8 (Rno)
- ced-9: implicated via orthology, IEA based on Bcl2 (Rno)
- cki-1: marker via orthology, IEA based on Cdkn1b (Rno)
- cki-2: marker via orthology, IEA based on Cdkn1b (Rno)
- clec-86: marker via orthology, IEA based on Reg3b (Rno)
- clh-2: implicated via orthology, IEA based on CLCN2 (Hsa)
- clh-3: implicated via orthology, IEA based on CLCN2 (Hsa)
- clh-4: implicated via orthology, IEA based on CLCN2 (Hsa)
- clh-5: implicated via orthology, IEA based on CLCN3 (Hsa)
- cpt-2: implicated via orthology, IEA based on CPT2 (Hsa)
- cri-2: marker via orthology, IEA based on Timp1 (Rno), Timp2 (Rno)
- crn-5: implicated via orthology, IEA based on EXOSC5 (Hsa)
- csp-3: marker via orthology, IEA based on Casp8 (Rno)
- cul-5: marker via orthology, IEA based on Cul5 (Rno)
- dab-1: marker via orthology, IEA based on Dab2 (Rno)
- daf-18 (Phosphatidylinositol 3,4,5-trisphosphate 3-phosphatase and dual-specificity protein phosphatase daf-18): implicated via orthology, IEA based on Pten (Mmu)
- dbl-1: marker via orthology, IEA based on Bmp6 (Rno)
- dbr-1: implicated via orthology, IEA based on DBR1 (Hsa)
- dct-1: marker via orthology, IEA based on Bnip3 (Rno)
- dhp-1: marker via orthology, IEA based on Dpysl2 (Rno)
- dhp-2: marker via orthology, IEA based on Dpysl2 (Rno)
- dop-2: implicated via orthology, IEA based on Drd2 (Rno)
- dop-4: marker via orthology, IEA based on Adra1a (Rno)
- drsh-1: implicated via orthology, IEA based on DROSHA (Hsa), drosha (Dme)
- dut-1: marker via orthology, IEA based on DUT (Hsa)
- eif-2alpha: implicated via orthology, IEA based on Eif2s1 (Rno)
- eif-3.E: implicated via orthology, IEA based on Eif3e (Rno)
- enol-1: marker via orthology, IEA based on ENO2 (Hsa)
- F15E6.6: marker via orthology, IEA based on Xdh (Rno)
- F33E11.3: implicated via orthology, IEA based on PPP1R21 (Hsa)
- F33H2.3: marker via orthology, IEA based on Anp32a (Rno)
- F35A5.1: marker via orthology, IEA based on NEFH (Hsa)
- F59F5.3: marker via orthology, IEA based on Pdgfrb (Rno)
- feh-1: marker via orthology, IEA based on Apbb1 (Rno)
- fkh-7: implicated via orthology, IEA based on Foxp1 (Rno)
- gad-3: marker via orthology, IEA based on Xdh (Rno)
- gei-17: marker via orthology, IEA based on Pias1 (Rno)
- glb-13: marker via orthology, IEA based on Ngb (Rno)
- glb-7: marker via orthology, IEA based on Ngb (Rno)
- gpx-3 (Glutathione peroxidase 3): marker via orthology, IEA based on Gpx1 (Rno)
- gpx-4: marker via orthology, IEA based on Gpx1 (Rno)
- gpx-5: marker via orthology, IEA based on Gpx1 (Rno)
- gsk-3 (Glycogen synthase kinase-3): marker via orthology, IEA based on Gsk3b (Rno)
- gsnl-1: marker via orthology, IEA based on Gsn (Rno)
- gspd-1: marker via orthology, IEA based on G6pd (Rno)
- hda-6: implicated via orthology, IEA based on Hdac6 (Rno)
- hif-1: implicated via orthology, IEA based on Epas1 (Rno) | marker via orthology, IEA based on Epas1 (Rno), Hif1a (Rno), Hif3a (Rno)
- hmg-1.2: implicated via orthology, IEA based on Hmgb1 (Rno)
- hmgr-1: implicated via orthology, IEA based on Hmgcr (Rno)
- hrpr-1: implicated via orthology, IEA based on HNRNPR (Hsa)
- hsp-110: marker via orthology, IEA based on Hspa4 (Rno)
- hsp-12.1: marker via orthology, IEA based on Hspb1 (Rno)
- hsp-12.2 (Heat shock protein Hsp-12.2): marker via orthology, IEA based on Hspb1 (Rno)
- hsp-12.3: marker via orthology, IEA based on Hspb1 (Rno)
- hsp-25: marker via orthology, IEA based on Hspb1 (Rno)
- hsp-3: marker via orthology, IEA based on Hspa5 (Rno)
- hsp-4: marker via orthology, IEA based on Hspa5 (Rno)
- hxk-1: marker via orthology, IEA based on Hk1 (Rno), Hk2 (Rno)
- hxk-2: marker via orthology, IEA based on Hk1 (Rno), Hk2 (Rno)
- hxk-3: marker via orthology, IEA based on Hk1 (Rno), Hk2 (Rno)
- ifa-1: marker via orthology, IEA based on Gfap (Rno), Vim (Rno)
- ifa-3: marker via orthology, IEA based on Gfap (Rno), Vim (Rno)
- irk-3: marker via orthology, IEA based on Kcnj10 (Rno)
- K03B8.6 (uncharacterized protein): implicated via orthology, IEA based on Mmp9 (Rno)
- kars-1: implicated via orthology, IEA based on KARS1 (Hsa)
- kin-19: implicated via orthology, IEA based on HRR25 (Sce)
- kin-20: implicated via orthology, IEA based on HRR25 (Sce)
- lgg-2: marker via orthology, IEA based on Map1lc3a (Rno)
- lgg-3 (Ubiquitin-like protein atg-12): marker via orthology, IEA based on Atg12 (Rno)
- lin-1: implicated via orthology, IEA based on Elk1 (Rno)
- lin-2: marker via orthology, IEA based on Cask (Rno)
- maph-1.1: marker via orthology, IEA based on Map1b (Rno)
- mif-1: marker via orthology, IEA based on Mif (Rno)
- mkk-4: implicated via orthology, IEA based on Map2k4 (Rno)
- mlt-11 (Papilin): marker via orthology, IEA based on AMBP (Hsa)
- mod-5: marker via orthology, IEA based on SLC6A4 (Hsa)
- myrf-1: implicated via orthology, IEA based on MYRF (Hsa)
- myrf-2: implicated via orthology, IEA based on MYRF (Hsa)
- mys-1: implicated via orthology, IEA based on KAT5 (Hsa)
- npp-14: implicated via orthology, IEA based on NUP214 (Hsa)
- npp-9: implicated via orthology, IEA based on RANBP2 (Hsa)
- npr-24: marker via orthology, IEA based on Sstr2 (Rno), Sstr3 (Rno), Sstr4 (Rno)
- ntr-1: marker via orthology, IEA based on Avpr1a (Rno)
- ntr-2: marker via orthology, IEA based on Avpr1a (Rno)
- ost-1: marker via orthology, IEA based on Sparc (Rno)
- pamn-1: marker via orthology, IEA based on Pam (Rno)
- pck-1: marker via orthology, IEA based on Pck1 (Rno)
- pck-2: marker via orthology, IEA based on Pck1 (Rno)
- pde-2: implicated via orthology, IEA based on PDE2A (Hsa)
- pde-4: marker via orthology, IEA based on Pde4d (Rno)
- pgal-1: marker via orthology, IEA based on Pam (Rno)
- pghm-1: marker via orthology, IEA based on Pam (Rno)
- pgp-1: implicated via orthology, IEA based on ABCB1 (Hsa)
- pgp-12: implicated via orthology, IEA based on ABCB1 (Hsa)
- pgp-14: implicated via orthology, IEA based on ABCB1 (Hsa)
- pgp-2 (ABC-type xenobiotic transporter): implicated via orthology, IEA based on ABCB1 (Hsa)
- pgp-3: implicated via orthology, IEA based on ABCB1 (Hsa)
- pgp-4: implicated via orthology, IEA based on ABCB1 (Hsa)
- pgp-5: implicated via orthology, IEA based on ABCB1 (Hsa)
- pgp-6: implicated via orthology, IEA based on ABCB1 (Hsa)
- pgp-7: implicated via orthology, IEA based on ABCB1 (Hsa)
- pgp-8: implicated via orthology, IEA based on ABCB1 (Hsa)
- pgp-9: implicated via orthology, IEA based on ABCB1 (Hsa)
- phb-1: marker via orthology, IEA based on Phb1 (Rno)
- phb-2: marker via orthology, IEA based on Phb2 (Rno)
- pms-2: implicated via orthology, IEA based on PMS2 (Hsa)
- pvf-1: marker via orthology, IEA based on Pdgfa (Rno), Pdgfb (Rno)
- qui-1: marker via orthology, IEA based on Apaf1 (Rno)
- rho-1 (Ras-like GTP-binding protein rhoA): marker via orthology, IEA based on Rhoa (Rno)
- rpm-1 (E3 ubiquitin-protein ligase rpm-1): implicated via orthology, IEA based on hiw (Dme)
- rpms-1: implicated via orthology, IEA based on hiw (Dme)
- rps-27A (Ubiquitin-like protein 1): marker via orthology, IEA based on Rps27a (Rno)
- sax-3: marker via orthology, IEA based on Robo1 (Rno), Robo2 (Rno), Robo3 (Rno)
- seip-1: implicated via orthology, IEA based on BSCL2 (Hsa)
- sek-1: implicated via orthology, IEA based on Map2k6 (Rno)
- sek-6: implicated via orthology, IEA based on Map2k4 (Rno)
- ser-5: marker via orthology, IEA based on Adra1a (Rno)
- ser-7: implicated via orthology, IEA based on Htr7 (Rno)
- sir-2.1: marker via orthology, IEA based on Sirt1 (Rno)
- skn-1: marker via orthology, IEA based on Nfe2l2 (Rno)
- sknr-1: marker via orthology, IEA based on Nfe2l2 (Rno)
- skp-1: marker via orthology, IEA based on Snw1 (Rno)
- skpt-1: marker via orthology, IEA based on Skp2 (Rno)
- slt-1 (Slit homolog 1 protein): implicated via orthology, IEA based on Slit2 (Rno) | marker via orthology, IEA based on Slit1 (Rno), Slit3 (Rno)
- srp-2: marker via orthology, IEA based on Agt (Rno)
- srp-6: marker via orthology, IEA based on Agt (Rno)
- srp-7: marker via orthology, IEA based on Agt (Rno)
- srp-8: marker via orthology, IEA based on Agt (Rno)
- sta-1: implicated via orthology, IEA based on Stat1 (Rno), Stat3 (Rno)
- sur-6: implicated via orthology, IEA based on PPP2R2B (Hsa)
- T10F2.5: implicated via orthology, IEA based on TRAPPC2L (Hsa)
- T19H12.2: marker via orthology, IEA based on Anp32a (Rno)
- tax-6: marker via orthology, IEA based on Ppp3ca (Rno)
- tdp-1: marker via orthology, IEA based on TARDBP (Hsa)
- timp-1 (NTR domain-containing protein): marker via orthology, IEA based on Timp2 (Rno)
- tol-1: marker via orthology, IEA based on Tlr4 (Rno)
- ubq-2: marker via orthology, IEA based on Uba52 (Rno)
- unc-122: marker via orthology, IEA based on Myoc (Rno)
- unc-17: marker via orthology, IEA based on Slc18a3 (Rno)
- unc-44: marker via orthology, IEA based on Ank3 (Rno)
- vab-1: marker via orthology, IEA based on EPHA4 (Hsa)
- ver-1: marker via orthology, IEA based on Kdr (Rno), Pdgfra (Rno) | implicated via orthology, IEA based on Kdr (Rno)
- ver-3: implicated via orthology, IEA based on Kdr (Rno)
- ver-4: implicated via orthology, IEA based on Kdr (Rno)
- W01C8.5: marker via orthology, IEA based on THBD (Hsa)
- wah-1: marker via orthology, IEA based on Aifm1 (Rno)
- xdh-1: marker via orthology, IEA based on Xdh (Rno)
- Y105C5A.24: implicated via orthology, IEA based on Map3k7 (Rno)
- Y38H6C.8: marker via orthology, IEA based on Reg3b (Rno)
- Y44A6D.5: marker via orthology, IEA based on Bcat1 (Rno)
- ZK1128.7: marker via orthology, IEA based on Hspb1 (Rno)
- ZK287.4: marker via orthology, IEA based on AMBP (Hsa)
- zmp-2: implicated via orthology, IEA based on Mmp9 (Rno)
- zmp-3: implicated via orthology, IEA based on Mmp9 (Rno)
- zoo-1: marker via orthology, IEA based on Tjp1 (Rno)
